Organism: Homo sapiens
Source: Rat Genome Database disease ontology annotations
Evidence codes: EXP inferred from experiment; IAGP association of genotype and phenotype; ISS sequence or structural similarity

Genes annotated directly (1):
- OSTM1 (osteoclastogenesis associated transmembrane protein 1): EXP from CTD; IAGP from ClinVar; IAGP from OMIM; 3 more

Disease: autosomal recessive osteopetrosis 5
An osteopetrosis characterized by autosomal recessive inheritance that has material basis in mutation in the OSTM1 gene on chromosome 6q21.
Identifier: DOID:0110939
Synonyms: infantile malignant osteopetrosis 3; OPTB5; OSTM1-RELATED CONDITION
Parent terms: is a autosomal recessive disease; is a osteopetrosis
